# leukocyte disease

Organism: Mus musculus
Source: Alliance of Genome Resources disease annotations
Further genes annotated only to more specific terms: 313
Evidence codes: IEA electronic annotation

A hematopoietic system disease that is located in white blood cells.

Associated genes (20):
- Il1rn (interleukin 1 receptor antagonist): implicated via orthology, IEA based on IL1RN (Hsa)
- Il5ra (interleukin 5 receptor, alpha): marker via orthology, IEA based on IL5RA (Hsa)
- Il1b (interleukin 1 beta): implicated via orthology, IEA based on IL1B (Hsa)
- Cyba (cytochrome b-245, alpha polypeptide): implicated via orthology, IEA based on Cyba (Rno)
- Npy5r (neuropeptide Y receptor Y5): implicated via orthology, IEA based on Npy5r (Rno)
- Pdgfra (platelet derived growth factor receptor, alpha polypeptide): implicated via orthology, IEA based on PDGFRA (Hsa)
- Ccl24 (C-C motif chemokine ligand 24): marker via orthology, IEA based on CCL24 (Hsa)
- Ccl11 (C-C motif chemokine ligand 11): marker via orthology, IEA based on CCL11 (Hsa)
- Ptafr (platelet-activating factor receptor): implicated via orthology, IEA based on Ptafr (Rno)
- Epx (eosinophil peroxidase): implicated via orthology, IEA based on EPX (Hsa)
- Abcb1b (ATP-binding cassette, sub-family B member 1B): marker via orthology, IEA based on ABCB1 (Hsa)
- Tmem147 (transmembrane protein 147): implicated via orthology, IEA based on TMEM147 (Hsa)
- Ccl17 (C-C motif chemokine ligand 17): marker via orthology, IEA based on CCL17 (Hsa)
- Itga4 (integrin alpha 4): implicated via orthology, IEA based on Itga4 (Rno)
- Ccr3 (C-C motif chemokine receptor 3): implicated via orthology, IEA based on CCR3 (Hsa)
- Fip1l1 (factor interacting with PAPOLA and CPSF1): implicated via orthology, IEA based on FIP1L1 (Hsa)
- Csf3 (colony stimulating factor 3 (granulocyte)): implicated via orthology, IEA based on CSF3 (Hsa)
- Ccl26 (C-C motif chemokine ligand 26): marker via orthology, IEA based on CCL26 (Hsa)
- Il5 (interleukin 5): marker via orthology, IEA based on IL5 (Hsa); IEA based on Il5 (Rno) | implicated via orthology, IEA based on IL5 (Hsa)
- Abcb1a (ATP-binding cassette, sub-family B member 1A): marker via orthology, IEA based on ABCB1 (Hsa)

Identifier: DOID:9500
Synonyms: leukocyte disorder; leukocyte disorders
Parent terms: is a hematopoietic system disease
Child terms with annotated genes: immunodeficiency 108 (1); hereditary neutrophilia (1); immunodeficiency 7 (1); immunodeficiency 32B (1); aggressive NK-cell leukemia (2); leukostasis (2); phagocyte bactericidal dysfunction (22); mastocytosis (4); leukopenia (106); leukocyte adhesion deficiency (4); B-cell lymphoma (188); infectious mononucleosis (12); Leukocytosis (9); Eosinophilia (37); Pelger-Huet anomaly (1)
